# DNPEP

Organism: Homo sapiens
Source: Harmonizome dataset Pathway Commons Protein-Protein Interactions
Set type: interacting protein
Association: protein-protein associations from low-throughput or high-throughput protein-protein interaction data
Measurement: association by data aggregation

aspartyl aminopeptidase. The protein encoded by this gene is an aminopeptidase which prefers acidic amino acids, and specifically favors aspartic acid over glutamic acid. It is thought to be a cytosolic protein involved in general metabolism of intracellular proteins. [provided by RefSeq, Jul 2008] (NCBI Entrez Gene Database, 23549)

Genes (27):
NELFCD, SUMO1, PADI4, AGT, PLOD2, UGP2, DBNL, TRIM47, ADAMTSL4, ANKS1A, TBC1D4, KIF4A, PTPN12, UNC13A, KCTD12, KRT33A, DGCR6, MDFI, SAT1, NEDD8, KRT36, UBC, ASB3, KRT82, RBL1,
KRT31, TNS3

Link: http://www.ncbi.nlm.nih.gov/gene/23549
